regulation of spontaneous synaptic transmission
Bos taurus, Gene Ontology annotations

Any process that modulates the frequency, rate or extent of spontaneous synaptic transmission.

Identifier: GO:0150003
Parent terms: is a modulation of chemical synaptic transmission
Regulates: regulates spontaneous synaptic transmission
Aspect: biological process
Evidence codes: IEA electronic annotation

Genes annotated directly (1):
- AGER (advanced glycosylation end-product specific receptor): involved in, IEA
